Organism: Homo sapiens
Source: Enrichr library Rare Diseases AutoRIF ARCHS4 Predictions
Set type: genes associated with a disease
Resource: https://amp.pharm.mssm.edu/geneshot/

Genes (200):
ABCC1, ABCD1, ACTN4, ADAM15, AGPAT3, AKT1, AKT1S1, ANAPC2, ANKRD52, ANXA11, AP1B1, APH1A, ARF3, ARFGEF2, ARHGEF11, ARHGEF2, ATP1A1, B3GNT3, BLTP2, BRD2, C1QC, CANT1, CAPG, CAPN1, CAPNS1,
CD81, CDC42BPB, CENPB, CEP170B, CHMP4B, CLCN7, CLPTM1, CLUH, CNOT12, CORO1B, CPT1A, CREG1, CRTAP, CTNND1, CTSB, CTSD, CTSZ, CYFIP1, DLST, DNAJC5, DNM2, EHF, EIF4G1, ELF4, EPN3,
ESRRA, ESYT2, FAM120A, FBRS, FCGRT, FLII, FOSL2, GAA, GAK, GANAB, GCN1, GIPC1, GM2A, GNB2, GNS, GPR107, GRAMD4, GRINA, GRN, GSN, HDLBP, HEXB, HMGXB3, HNRNPL, HNRNPUL1,
HNRNPUL2, IL13RA1, IL36RN, ILRUN, INF2, INPPL1, INTS1, IRAK1, ISY1-RAB43, ITPR3, JUP, KDM5C, KHNYN, KHSRP, KIF1C, KLF5, LAMP1, LASP1, LHFPL2, LRRC59, MAN2B1, MAP3K6, MAPKAPK2, MARK2, MAZ,
METRNL, MGAT1, MGAT4B, MINK1, MOGS, MYH14, MYO1C, MYO1D, MYO1E, MYO9B, NACC1, NAGLU, NBL1, NCOR2, NFE2L1, NHSL3, NIBAN2, NOP9, NUCB1, NUMA1, OGDH, OGFR, PACSIN2, PCNX3, PDCD6IP,
PDXK, PIEZO1, PKP3, PLCB3, PLEKHM2, PLXNB2, PNPLA6, PPARD, PPL, PPP6R1, PRPF19, PRPF8, PRRC2A, PSAP, PTPA, RAB1B, RAB35, RAB5B, RAB5C, RAD23B, RPS6KA4, RRBP1, RXRA, SBNO2, SCAF1,
SDF4, SEC16A, SEC61A1, SIRPA, SLC27A4, SLC39A7, SLC4A2, SLC9A1, SLC9A3, SMARCD2, SMG5, SNX33, SNX9, SP1, SPINT1, SPRR1B, SPRR2D, SQOR, SRC, SRCAP, SSH3, ST14, SUPT6H, SZRD1, TAOK2,
TBC1D2B, TBC1D9B, TICAM1, TM9SF3, TMBIM1, TMEM127, TMEM259, TMEM54, TMEM63B, TNS3, TPCN1, TRIM25, TRIP10, U2AF2, UBE2Z, UBE3C, UNC93B1, UPF1, USF2, VIPR1, VPS37C, WDR81, ZDHHC5, ZNF703, ZNF768

Set: Fox-Fordyce disease
